# Galloway-Mowat syndrome 3

Organism: Drosophila melanogaster
Source: Alliance of Genome Resources disease annotations
Evidence codes: IEA electronic annotation

A Galloway-Mowat syndrome that has material basis in homozygous or compound heterozygous mutation in the OSGEP gene on chromosome 14q11.

Associated genes (1):
- Tcs3 (Threonyl-carbamoyl synthesis 3): implicated, CEC (P{KK101323}unspecified) PMID:36587794; CEC (P{GD11478}unspecified) PMID:36587794 | implicated via orthology, IEA based on OSGEP (Hsa)

Identifier: DOID:0080245
Synonyms: GAMOS3; OSGEP-RELATED CONDITION
Parent terms: is a autosomal recessive disease; is a Galloway-Mowat syndrome
